F11r
Mus musculus, miEAA, miRTarBase mature

microRNAs (3):
mmu-miR-377-3p, mmu-miR-342-3p, mmu-miR-223-3p
